nucleotide-activated protein kinase complex
Mus musculus, Gene Ontology annotations

A protein complex that possesses nucleotide-dependent protein kinase activity. The nucleotide can be AMP (in S. pombe and human) or ADP (in S. cerevisiae).

Identifier: GO:0031588
Parent terms: is a intracellular protein-containing complex; is a protein kinase complex
Aspect: cellular component
Evidence codes: IBA biological aspect of ancestor; IDA direct assay; IEA electronic annotation; ISO sequence orthology; ISS sequence or structural similarity

Genes annotated directly (11):
- Prkaa1 (protein kinase, AMP-activated, alpha 1 catalytic subunit): part of, ISS; IBA; ISO; IEA
- Prkaa2 (protein kinase, AMP-activated, alpha 2 catalytic subunit): part of, IBA; ISO; IEA; ISS
- Prkab1 (protein kinase, AMP-activated, beta 1 non-catalytic subunit): part of, IBA; ISO; IEA; ISS
- Prkab2 (protein kinase, AMP-activated, beta 2 non-catalytic subunit): part of, ISS; IBA; ISO; IEA
- Prkaca (protein kinase, cAMP dependent, catalytic, alpha): part of, ISO
- Prkag1 (protein kinase, AMP-activated, gamma 1 non-catalytic subunit): part of, ISS; IBA; ISO; IEA
- Prkag2 (protein kinase, AMP-activated, gamma 2 non-catalytic subunit): part of, IBA; ISO; ISS
- Prkag3 (protein kinase, AMP-activated, gamma 3 non-catalytic subunit): part of, IBA; ISO; IEA; ISS
- Prkar1a (protein kinase, cAMP dependent regulatory, type I, alpha): part of, IEA; ISO
- Prkar2a (protein kinase, cAMP dependent regulatory, type II alpha): part of, ISO
- Sesn2 (sestrin 2): colocalizes with, IDA PMID:18692468
